# LCK (LCK proto-oncogene, Src family tyrosine kinase)

Organism: Homo sapiens
Source: KEA3, prePPI library
Content: binding partners predicted by PrePPI

Interacting proteins (1928):
FOXJ1, SH3RF2, TRPM7, CHRNA9, PDCD6IP, SPACA3, L3MBTL1, SHF, TLR3, LCP2, MIB2, CHRFAM7A, AHI1, RAC2, KIF13B, FCRL3, CSNK2B, CACNA1S, SYTL2, HLA-A, TBX21, YES1, RET, KLK11, RIMBP2,
FCGR3A, IL13, TAP1, PLG, SRC, P2RY6, INPPL1, CD81, MC3R, HDAC4, PAX1, XRCC5, TAP2, TINF2, SOX6, BAIAP2, SWAP70, SELL, TPSAB1, SND1, CSNK2A1, EPO, CRADD, WBP2NL, ATXN1,
TREML1, PILRA, TCF3, TGFBR1, HOXA7, RASGRP2, TEAD3, SMAD2, VHL, ATP2A3, PRKACB, TSHR, MAPK8IP1, MYL4, TERF2IP, SLC30A3, RIGI, RELB, SLC39A4, ROR1, CCR1, F7, SS18, APOA5, MAP3K9,
EDNRA, ARHGEF1, PSEN1, PIF1, ONECUT1, CA2, PKN1, FGD4, KIN, KLF6, HMX3, IL21, EPHA2, UNC93B1, JAK1, LTC4S, AURKC, SH3PXD2B, PRSS27, CDK1, ATP2B3, EPHA7, FOXO3, SHD, PLCB2,
VAV2, SNX20, XCR1, MAPK15, LAG3, GNA13, HNRNPA1, NLRP2, ACVR2B, MYH9, NOTCH4, ARHGEF26, VTN, SLC30A2, CEBPA, TAOK3, AKAP5, RCOR1, MAP3K12, TSSK1B, CD209, ARHGAP17, CACNA1C, SMAD7, PINK1,
BRSK2, SEPTIN6, IL2RG, FUT8, SNX27, CDKL3, BARX1, GCHFR, C5, STIM1, TOX, EPHB2, FCHSD2, LIMD2, MUL1, UBTD1, SH3BP4, DGKK, CIDEB, PHKG2, CDK13, HDAC1, CCL28, MAP2K6, IBTK,
TAF3, BIN1, IRS1, GIPR, HOOK3, ARHGEF9, PRKN, PATZ1, TNF, MSN, RBPMS, ARHGAP26, GAB3, CRKL, LY6D, CD3G, FER, STK4, HDAC2, JPH3, SLC30A4, CRYAB, PRAG1, HRH1, RASGRP1,
IGF1R, KLK10, TRPV1, DUSP6, DIPK1A, SIRT1, CXCL8, CDKN2A, IL10RA, CXCR2, ITGB3, TACR1, TRAF1, TRPV5, RASGRF1, CC2D1A, SMAD3, MAGI3, SKIDA1, STAC2, CAMK1G, PTPRA, SSBP1, A2M, BMX,
PRSS8, ARHGEF38, CTRC, CTSG, CFP, KSR1, MS4A2, RIMBP3, TNFRSF1A, SH3D19, AGAP7P, SCGB1A1, ACVR1C, BARD1, DUSP3, APOA1, RNF168, BCL3, PRX, BTLA, ARAP3, DYRK3, ADRA1A, ARHGDIB, STK40,
RAB11FIP4, TRPV6, PAG1, SF3B4, RUNX3, SLC44A2, ARIH2, BCL11B, RABGAP1, PTK7, FNBP1L, KLK3, CAMSAP3, EVA1C, C5AR1, DOC2B, FGD6, CCR10, MYLK4, TACC3, FLT4, RPS6KA3, STK10, SH2D7, IL12B,
ABL1, PROZ, TLX1, PVR, GPR55, RPS6KA1, FLNA, RNF8, MYD88, TCN2, PPARGC1A, RASA1, HSH2D, TNFSF10, CTRB1, AGFG2, MADCAM1, NCR1, CSNK1D, STAT1, PTPN11, CD8B, NEDD9, GRAP2, EIF2AK2,
SH3YL1, S1PR4, CACNB2, FGR, IKBKE, HTRA2, TIAM2, APOBEC3C, UIMC1, RASGRP3, OBSCN, UBASH3A, SELP, IL12RB2, NKX6-1, FNBP1, CSNK1G2, IL27, C8G, CYSLTR1, CLCA1, TBC1D17, EVL, TXK, AGER,
TNFRSF11A, PSTPIP1, CXCR3, CSF1, TUBB, CATSPER1, DMBT1, STAT5B, TICAM1, LPAR2, SPATA13, NEB, MYC, HIPK2, RPA1, CTNND1, IFNAR1, TBX1, PTCRA, MAP3K2, CACNA2D2, MYL3, TNFRSF11B, DPF1, COL4A3,
CAMK4, H2AX, PTK2B, SQSTM1, IL7, KLK6, EMX1, CLEC7A, HVCN1, IRF7, ARHGEF5, PTPRCAP, NMBR, SYNCRIP, FOXP3, GPIHBP1, TNFRSF13B, CARD9, MGMT, RALGAPA2, CARD8, TP53BP2, DAPK2, GRK6, EGR1,
G3BP2, CCL21, SYNE3, PSME1, PTPRH, NLK, HIPK1, SYK, ACP5, RIPK1, ADORA2A, CUL4A, DAP, CBLIF, RBCK1, AKAP1, ACVR1, STK24, NKG7, WT1, KDELR1, CSF1R, STK32C, NCR3, CASP9,
SOCS6, PIK3R5, SH2D6, PLAGL2, BANF1, TONSL, LAT, YWHAG, FTH1, CRIP3, CD44, CD4, ACAP2, HERPUD1, IRF8, MIA2, SHANK2, GRB14, ICOS, VAV1, CCNE1, STUB1, FITM1, IGFBP2, CAMK2D,
HDAC6, CD86, MBL2, CTSW, HCLS1, CACNA1I, WAS, TFAP4, TYRO3, CTNND2, RYK, PRKCB, DLG3, MICB, AMIGO1, REL, CELA2A, DCSTAMP, AMH, EBI3, RCAN1, PTPN12, BAIAP2L1, INPP5D, C3,
FCER2, C1QA, RC3H1, SOX2, FAS, APC, TRPM2, TSSK4, PIK3CD, PRKRA, FLT1, CRTAM, F9, AKT1, DAPP1, ERBB4, IL15, CAMK2A, CD276, CSTA, GUCY2F, LIG4, WWP2, NCKIPSD, LILRB1,
POU2F3, CLN3, C1RL, CD47, CD37, GM2A, MED28, CLCF1, WFS1, NOXA1, DLG5, MBD4, EPHA6, SLC24A1, SF3B2, ATP1B1, CRP, SHH, GAB2, TNFRSF10A, MIA3, DRD5, TARBP2, RINL, IFNLR1,
MYRF, FOXO1, KSR2, PTPRB, PLD2, HIP1, LAX1, TRAF2, PIK3R3, CD3E, CD2, ANXA6, RORA, RASGRF2, EPHA3, TRAF3IP2, RNF125, LMO2, RUSC2, EPHB4, CD48, NOXO1, CAMKK2, RNF216, IL13RA1,
RPS4X, BBS4, P2RX1, LACRT, SPIB, CXCL12, FGF18, STK32B, GNB1, KLK8, MSH6, LBP, TBC1D10C, AKAP17A, ITPKB, IGF1, CACNG2, FRK, KDR, ARAF, P2RX5, PKD1, TGFB1, PTPRZ1, CALCA,
NOX5, RASSF5, SP110, RPL22, CTBP1, TNK1, DAG1, RIC3, EPHB3, LHCGR, NPTN, BMPR1A, ZEB2, GZMM, MX1, MELK, SHANK1, MED25, IFIH1, JPH4, CASP8, EFNB1, CDIP1, RAG1, SRGN,
FFAR1, ACIN1, CDKN1B, ERN1, P2RY4, ITGAL, ARHGAP6, CD40LG, TRIM13, PVRIG, FAM174A, TSPAN6, GNA15, CCR6, F2RL1, PLCG1, PRLR, CUTC, BSPRY, MZB1, CCND1, MAP3K13, NTRK3, CIDEA, SIN3A,
WASL, G3BP1, DNAJB6, DEF6, FGFR1, ARHGEF17, PLCE1, FCER1A, TAL1, EDN1, SLC25A5, MSH2, MPP7, CDKL1, TOLLIP, TYK2, CR1, STMN3, NPM1, ATP1A1, XRCC4, TSSK3, NEK6, ESR1, BAG6,
IRF1, ETS1, CD1D, ACVRL1, NHERF1, CTTN, PCM1, TRPC7, MC4R, GRB2, DEDD2, NFKB1, CD28, UBE2N, VIM, GHSR, CRACR2A, SUPT5H, CD247, SASH1, ARHGAP4, CDKN2C, CDK4, CHRNA3, DNAJA3,
SMAD6, RELN, TPD52, IL20RB, TFG, CD5, SYNE1, TGM2, MAP4K1, LASP1, PELI1, NFX1, CSF3, CRYAA, CCL19, TRIB2, STAT3, HSPA5, KAT6A, RABGAP1L, NIPAL1, GPR12, NTSR2, TMX1, EZR,
AP3D1, SLC17A7, RAPGEF1, CD27, ZBTB32, CXCR5, BUB3, NLRP1, ADORA1, SUFU, PDGFB, TNFRSF14, TLR7, TRPM3, DHCR24, IRF4, PRKG2, TRIM22, IFNAR2, F2, STIM2, GALR2, PRKCH, SPG21, CHUK,
NPY1R, PPP1R2, PDCD1LG2, CFHR1, TESK2, TLN2, NR5A1, CREBBP, VAV3, CHRNB4, MAP2K2, PPARD, TREML2, CACNA2D3, BECN1, SH3BGRL3, FKBP1A, PRKAA1, MINK1, HSPE1, EPHA5, CACNA1A, STKLD1, LYZL2, GHR,
CHRNB1, ARHGEF3, HTR2C, GNAO1, MAP3K7, JAG2, CALR, CARD11, KCNA5, MARK4, GJA4, CST7, GSK3A, ARHGEF4, BCL2L13, SP3, PKDCC, KMT2E, SH2B3, ASAP1, NOTCH2, STAC, CCR3, TNFSF12, RIPK3,
FGFR3, PHETA1, JPH2, SHB, CLU, NFKB2, F2R, ERBB2, GHRHR, ARHGEF11, PEX5L, BTK, SMARCB1, CCR5, GOPC, CACNG5, PRKCD, ALK, EPB42, PPP2R3B, SH3RF1, ACD, SP100, SGSM1, CD79A,
KCNH2, DOCK2, LIMK1, FCGR2B, LIMK2, MARK2, ADAM17, SLIT2, CHRNA10, JUN, RPS6, CDK9, SLC8A1, C7, IL2RB, PRSS3P2, HMGB1, PAK3, GHRH, SLC30A1, ZNF831, CHRNA4, TBK1, FABP1, SELE,
PSIP1, ARHGEF37, KCNK3, KIR2DL3, NMUR1, PAK1, BCL2, SCN2A, KLK4, CFB, COL18A1, IRF3, TBC1D22A, SBK1, KLK1, GZMK, CHRNB2, EPHB1, LTB, CACNA1G, GJC3, BCL2L10, TERF2, KRT1, PRKCE,
EPS8L3, SH3GLB1, PSMD4, P2RX4, CBLB, CDK2, ABI3BP, LAMTOR5, TPCN1, PIM2, IRAK1, CST3, JUNB, CACNB3, HTR2A, SEMA4D, OXT, MNMIP1, TPM1, SMNDC1, ROS1, TRAF3, PRKCG, FXYD1, TRAF6,
RIPK2, TLR2, PACSIN1, VSIG4, ESR2, TMPRSS11D, FICD, FES, IKBKB, MAP3K14, DRD3, ASAP2, MPP1, FGF3, HTR2B, C1R, OXTR, CCK, XCL1, CHD7, CHEK2, IFNK, SOX4, KLHL6, EPHA4,
HERPUD2, DGKA, SOCS2, MAP3K10, AGT, STAT2, ERVK-10, HGF, CASP3, CIDEC, BDKRB1, MAL, PPARG, KIR2DL1, TGFBR2, HDGFL1, RAD23A, SH2D3C, TNFRSF25, NEDD4L, POT1, TRAF3IP3, CD83, CXCL10, L1CAM,
DAPK3, ELMO1, MS4A1, STK17A, CHRNA7, TRIM24, MADD, CD274, SMARCA4, PLEKHG2, EDNRB, CASP8AP2, TRPM4, BCAR3, TNFSF14, NEK3, GNAS, FGF19, NLRP3, STAT6, COBL, NTRK2, HSP90B1, LPAR3, PXK,
SIVA1, CTNNBIP1, PLEKHG5, ACAP1, SH2D2A, KCND2, PIK3R2, CCL1, PKMYT1, SSTR3, SPI1, DDR2, CMA1, AZU1, LTA, NFKBIE, AVP, YWHAQ, HSP90AB1, CD93, INSRR, ADD2, PSMB8, SLC24A2, TRPC1,
GIT1, HOMER1, ARHGAP42, TP53, GUCY2D, RIN3, GEMIN7, NR3C1, SH3TC1, SFTPD, ALX3, UACA, TBC1D16, RPS3, CSF2RB, RIMBP3B, CDH2, LALBA, PCED1B, CACHD1, EPOR, TRPV3, IKZF1, STK25, GIMAP7,
DAPK1, SAMSN1, IFNG, MUC1, CXCL13, ADIPOQ, CCR4, BAX, BDKRB2, KCNQ1, TNFRSF4, C1S, ARAP1, THBD, TRMO, BIRC5, SUN1, JAG1, TEC, MAPK3, SUN2, ICAM1, NBN, IL6, NEIL1,
EPHA10, CORO1A, SCN8A, DOCK4, SLA, CALCR, ALB, SLC11A2, NECTIN1, NOD1, CNR1, FOXA3, SPTBN4, CCKBR, TRIB3, RPS6KA4, AFAP1L2, ABRA, C6, MAPK8IP2, BANK1, MET, GRK2, SMAD4, LMTK1,
AKT2, ERBB3, PRSS2, JAK2, VNN1, CCNB1, GAB4, MARK3, NLRC3, IL21R, AXL, ARHGEF2, ADAM15, RPL14, HCRTR2, SORBS3, PSMB5, VRK3, IL5, EIF2AK3, NLRC4, PAMR1, JAK3, CEBPB, SOCS5,
CDK8, PTPRO, NEBL, LRRC8A, MCOLN2, CCL23, LMTK3, NR1H2, NECTIN2, ERN2, RYR2, TBC1D5, GNAI2, IRS2, LTB4R, EOMES, BARHL1, HIPK4, SLAMF1, ICOSLG, VCAM1, STK39, LTK, CHRNG, CTNNB1,
ARHGEF16, RB1, MIER1, RBL1, SUPT7L, TRPM6, IL6ST, INSR, CCL24, EPS8L1, ITSN1, SPN, PTPRE, IL25, PKN3, OSMR, IRAK4, C2, NDC80, UBE2C, HSP90AA1, CLNK, CD40, PDGFRA, OSTF1,
RARA, JAKMIP1, TIGIT, TRPV4, AR, CX3CR1, BAK1, AP2B1, UQCRFS1, NIPAL4, PNCK, SCARA5, TRAT1, PTPRJ, CFHR5, TIE1, STAT4, PLCZ1, PRKDC, NCOR1, XRCC6, CDKAL1, FASLG, HOXA3, SRP14,
ECM1, SIT1, PLA2G2A, ABI3, TNFRSF1B, ISG15, KISS1R, SART1, NSF, SH3RF3, IL7R, EFNB3, PCBP2, NGEF, HS3ST5, BTRC, CAMK1D, CDKN1A, EPS8L2, FGFR4, TAPBP, COPB1, CR2, DOK3, PXN,
SUMO2, ATR, DDX3X, TRIO, TXNIP, CAMK1, EEF1E1, TEAD4, KLK12, PRKX, NKX2-5, SLCO2B1, ACR, ARHGEF6, CDC25C, PSMD1, BCAR1, EPHA8, EGFR, LIME1, NFKBIL1, ROR2, S100A7, PLA2G10, SLC8A3,
GZMB, SORBS1, RHOA, DYRK1B, IL31RA, ILK, NCK2, SLA2, COL20A1, CREB1, SUMO1, CCL3, TNFRSF13C, IFT57, FN1, MYLIP, ANXA7, TERF1, IL1B, DLG1, CACNA1D, UPK3A, PF4, KAT8, RASGRP4,
KITLG, ST14, GPR6, IL12A, CUL3, P2RX7, C1QB, ATP7B, PACSIN3, SLC8A2, MCOLN1, CACNA1F, FGD5, BLNK, THRA, CALHM1, HOXA13, NCK1, PTPN22, GPX1, PTK6, CEP43, RALBP1, NOS2, HHEX,
MUSK, HSPA8, GPR139, KMT2A, RIMBP3C, SYNE2, ACP1, CD38, GZMA, ITK, PTPRM, MORC3, SOS1, WRN, C4BPB, TP63, ARNT, GLRA1, KNL1, MAPK1, RAF1, EP300, PLCG2, ABHD5, ANKK1,
MTCH1, PRKCQ, PNP, MFGE8, GMIP, FGFR2, GAB1, PTPN1, AHSP, UNC13D, ITGB2, GRAPL, PSEN2, LPAR1, JPH1, IFI16, FERMT3, PRKCZ, SRCIN1, NPHP1, ESRRA, CCN2, TLR4, WWC1, TRAF5,
NFKBIA, SRP19, CD6, DBNL, FCHSD1, SHANK3, TRIM28, C8A, IDO1, LDB1, AJUBA, TOB2, CLK3, CCL11, CDK6, CASKIN1, TBC1D10A, NCF1B, IL27RA, TCIRG1, P2RX2, CACNA2D4, SOS2, GNA11, BLM,
CCL15, SH2B2, PSMB9, PROK2, MLKL, AKAP13, LCP1, PPP1R18, MCF2L, CD2AP, CFI, USP6NL, IRAK2, TBX5, FKBP8, CCR2, APOE, CX3CL1, TRERF1, GIMAP4, ACTB, IL2RA, FLT3, TNFSF15, FKBP1B,
UNC119, BRAF, LRRC17, UBR4, DHRS2, IL1RAPL1, CSF3R, PTPRC, PRKD2, LIF, CD55, STAC3, PTPRK, MITF, KLK13, CCNG1, MAP3K5, HCK, NR1H3, TPCN2, CLPTM1, MASP1, PPP1R13L, ATP2A2, FCMR,
RNF166, MAP3K20, ARHGEF12, TNK2, C8B, DMPK, GPR171, BBC3, EFS, RALGAPB, MAP2K1, PSKH2, GPR183, EEF1D, CLEC4M, MYH6, SHC1, DYRK1A, CACNA1E, IL10, LYZL4, CATSPER3, MICA, NKX2-3, PTPN23,
STK38, TRPA1, DOCK3, AGAP1, PIK3CA, TNFRSF10B, TUB, MMP9, CHRND, GPA33, ARHGAP33, MASP2, PAX6, CCL8, NFKBIB, BCR, CADM1, CUL1, P2RX3, SCRIB, RTKN2, TRADD, CCNT1, DIABLO, OTOR,
CDH1, GRK1, TNFRSF18, SATB1, TDRD7, KLK14, CEP20, MATK, F3, SOCS1, HSPA4, FYN, CCND3, RPS3A, SKAP1, DPYSL2, PLA2G1B, CDK3, BMP2K, DUSP2, HSPD1, GRIN2B, HDAC9, PRKACA, ADRA2A,
SUPT6H, LZTS2, SLC30A8, TRPV2, CFD, TESMIN, PROC, LYZ, SRCAP, TNS1, ZDHHC13, TEK, ADAP2, DOK2, IFNB1, TAF4, UBD, ZBTB16, GJA1, NLRP12, PLIN2, NTRK1, ACVR1B, BLOC1S3, DEDD,
RYR1, MAP4K2, PRDX2, AURKA, GIMAP1, ISG20, OS9, RAG2, IL6R, ITSN2, MAP4K4, TYSND1, GRIN1, MALT1, SH2D3A, PRKACG, KPNA1, ARHGAP27, CLK2, ELANE, HMGB2, OGA, CSNK1E, SH3KBP1, TP73,
NR4A1, PREX1, YWHAB, ABI1, ADA, PAWR, CRTC1, DCLRE1C, LMCD1, TRIP10, CDKL2, MAP3K11, ZEB1, CHRM2, FTMT, CYLD, PDGFA, SESTD1, AMPH, STK26, LCK, BAG3, ITPR3, NCSTN, TAB2,
ACVR2A, EPHB6, DCLK1, KALRN, FLNB, SHE, IKZF3, CBFA2T3, SIX4, BRCA2, TCF7, QKI, MMP12, SMC2, PTPRF, CYCS, PNPLA2, GP6, BIRC2, PDIA3, CD79B, FAF1, RNF10, RGS9, GIMAP6,
RHOH, PTGDR2, SIGIRR, TRPM8, ARHGEF7, HMGA1, DENND2D, LCN2, DNM1, STK17B, CCR7, CACNB1, MAPK9, PRKCA, ACKR3, NCOA3, APP, FCN2, POU3F1, CACNB4, PASK, BRCA1, SOCS3, ITM2B, CTRB2,
LRRK1, BCL6, TNFSF13, FGD3, CSK, DLC1, ULK3, TEX14, HDAC7, PTPN7, MAP3K21, SIRPG, DOK1, RUNX1, LYN, MERTK, C1QC, CD7, TNKS2, TDRD3, ABL2, CD19, CLTC, PPP1R16B, SENP1,
YWHAZ, ARRB2, CAMK2B, GRB10, DRD1, MIF, TNFSF13B, SNCA, IRAK3, DPP4, SLC30A7, GUCY2C, SGO1, TNFSF11, ADORA2B, ZAP70, PIM1, MCHR1, NELL1, CTRL, ITGAM, HPS1, IL2, MB, MOAP1,
BAIAP2L2, DCLK2, PIK3AP1, SOCS4, TRPC3, ITGA4, STAT5A, CAMKV, PTK2, NOS1, TRAF4, NME2, DNMBP, OPRD1, NUB1, HLX, IGSF6, RPS19, KLRK1, SLC30A5, CAV1, RGS3, KLK5, AURKB, PRAM1,
DLG2, CHERP, UBC, STAP1, TSC2, ANKRD44, IL12RB1, ACACA, TCN1, BAG1, HNRNPK, ARAP2, SLAMF7, OPRM1, LEPR, NOTCH1, SH3GLB2, TLR5, FEM1B, PYCARD, MAP3K4, TNFSF4, ATP2A1, PAK2, SRP72,
MAP3K3, SYDE1, ABR, FOXL2, CENPE, TBC1D22B, UNC13B, TLN1, HDAC3, MDFI, LYZL1, GSK3B, TAF9, MOS, PKIA, CATSPER2, MYO1E, SORBS2, WNK1, ROCK1, SH3GL2, LRRK2, CDK12, C4BPA, CDKN2D,
SH2D5, CNR2, TRPC4, CDC7, APAF1, HAVCR2, VCP, CD80, YWHAE, PHLDA3, MPP4, CDC37, IKBKG, ADRB2, BCL11A, PIK3R1, DNASE2, GZMH, PLEKHF1, UBE3A, COL14A1, ATM, PRSS12, CDK5, BHLHA15,
CXADR, PEBP1, PRKG1, DENND1C, CBX4, TSC1, CAMK2G, CTLA4, OPRL1, TMPRSS3, LDLRAP1, SOX7, AGTR1, RALGAPA1, KCNC1, P2RY12, GRK5, TUBB4B, ARHGEF19, CFTR, AGTR2, PECAM1, SH2D1A, TRIM25, HAVCR1,
KLK7, KNG1, PRSS47P, SMAD1, SRMS, AGFG1, IGBP1, CSTB, CRACR2B, DFFA, ZDHHC17, SKAP2, CDC42, POMK, ORAI1, IFI6, SAMD1, PPARA, MYO7B, NOD2, TLR9, NCF1, PTEN, MAPK11, CD46,
PDGFRB, NHEJ1, KIT, STK11, KLKB1, RAB27A, PDIK1L, VEGFB, SPTAN1, INHBA, NPR1, ACY3, XRCC1, NMUR2, RASAL3, SGSM3, IL22RA2, NCF2, TRPC6, PLEKHO1, ZYX, CD226, HDAC5, PTPN6, GLP1R,
DYRK2, ASPM, CBL, PTPRG, LAT2, PSMA3, CD200R1, CD74, PSKH1, PTPN4, GRAP, HIF1A, APOC4, PLK2, DNMT3B, TMEM102, RSF1, MOG, PSME2, CD3D, MAVS, APOA4, PTGER3, ITCH, IL4R,
BLK, FYB1, CD96, CUL2, MST1R, ZC3H8, F10, LGALS9, ITGB1, IPO5, TAOK2, PRDM16, PRSS1, DOCK7, PDCD6, BMPR2, MEN1, NIPA2, GNAQ, PRKD1, F2RL3, HOXA5, GPAM, UBE2S, NPR2,
RELA, MAPK8, DOCK5, AXIN1, SP1, CISH, AAK1, TAF8, THOC1, LYZL6, CCL13, SASH3, TIMP4, PLEKHA1, IPCEF1, TAF5, BCL10, ZFYVE28, EPHA1, MAPK4, CCNB2, THEMIS, HLA-DOA, TNFSF8, B2M,
SRI, MAST3, GCM2, CD69, PSMD10, SPTA1, EGR2, VDR, F11R, TRHR, CCR9, CHRM1, BAD, KDM6B, TBC1D2B, ROBO1, DRD2, IL16, PPP1R13B, MMS19, ECSIT, ZC3H7B, CD8A, SMAP2, HRH3,
HP, PPP2R1A, CXCR4, TTK, CFH, PRSS3, P2RY2, SRPK1, NCF1C, TNNI3K, ARHGAP9, PKD2, UHRF2, LMTK2, PLEK, KHDRBS1, ELF1, SMAP1, SPINK5, SMPD3, FGD2, ALS2, MBP, CCL5, SCYL3,
DAXX, RPS6KB1, C3AR1, GPR65, SNX9, ARFGAP1, NFAM1, SH3PXD2A, SH3BP2, DNM2, GJD2, GIMAP5, TBCK, THY1, SFN, UTS2R, DDR1, STYK1, NRDC, TIAM1, RNF31, IL23A, TRPC5, LATS1, GSPT1,
TBC1D1, CRK, ADAM10, NCF4, PML, CCL26, UBE2V1, AIFM3, PKNOX1, KCNA3, SYT7, MAPK14, TNFRSF9, CACNG7, HSF5, ARHGEF18, KLF10, NFKBID, GIT2, CBLC, WWP1, ELF4, NOS3, TNIK, CACNG6,
MED1, ARRB1, WNK2
